# PRDM1 mouse

Organism: Mus musculus
Source: Enrichr library TRRUST Transcription Factors 2019
Set type: curated targets of a transcription factor
Resource: https://www.grnpedia.org/trrust/

Genes (11):
Nlrp12, Xbp1, Pax5, Tnfrsf17, Bmp5, Map3k5, Ifnb1, Cxcr5, Id3, Bcl6, Pdcd1
